TRPM7 (transient receptor potential cation channel subfamily M member 7)
Homo sapiens, KEA3, prePPI library

Content: binding partners predicted by PrePPI

Interacting proteins (192):
ABI1, ABI2, ABL1, ACVR1B, ALPK1, ANXA1, APP, ATM, ATP2B1, ATP2B2, ATR, BIRC6, BRWD1, CACNA1A, CACNA1B, CACNA1C, CACNA1D, CACNA1E, CACNA1F, CACNA1G, CACNA1H, CACNA1I, CAMK2B, CAMKK2, CAPN7,
CATSPER2, CDC42BPA, CDK12, CDK17, CDK6, CDKL5, CEP68, CHRNA4, CLK1, CLK3, CLK4, CLTC, CNN2, CNN3, CRK, CSNK1G2, CTNNB1, CUL3, DAG1, DLG1, DMD, DYRK1A, EEF2, EEF2K, EGFR,
EIF2AK1, EIF2AK2, EIF2AK3, EP300, EPS8, ERN1, EVL, FER, FYN, GRK1, GSK3B, H3-4, HDAC1, HOMER1, HTR2B, INSRR, IRAK3, ITGB1, ITGB1BP1, ITPR3, JAK2, LATS1, LCK, LIMCH1, LMTK2,
MAP3K1, MAP3K10, MAP3K11, MAP3K12, MAP3K13, MAP3K21, MAP3K3, MAP3K9, MBP, MCOLN1, MCOLN2, MRE11, MTOR, MYH10, MYH11, MYH14, MYH6, MYH9, MYL2, NBN, NCK1, NCK2, NEK2, NKX2-5, NLK,
NTRK3, OBSL1, PAK1, PAK2, PDPK1, PIK3C2A, PIK3CA, PIK3CB, PKD1, PKN2, PLCB1, PLCB2, PLCB3, PLCG1, PLCG2, PPFIA1, PPP3CA, PRKACA, PRKCI, PRKDC, PROX1, PTK2, PTPN11, RAB7A, RACGAP1,
RAD50, RASA1, RIPK1, ROCK1, ROCK2, RYR3, SESTD1, SIRT1, SMAD3, SMG1, SNAP29, SNCA, SPOPL, SPTAN1, SPTB, SPTBN1, SPTBN2, SPTBN4, SPTBN5, SRI, STIM2, STK4, SYK, TAF1, TAOK2,
TAOK3, TCTN3, TERF1, TGFBR1, TLK1, TLK2, TLN1, TMOD1, TNIK, TPCN1, TPM1, TRIM24, TRIO, TRPA1, TRPC3, TRPC6, TRPC7, TRPM3, TRPM6, TRPM7, TRPM8, TRPV3, TRPV5, TRPV6, TTN,
UHMK1, UPF2, USP7, UTRN, VAPA, VAV3, VCL, VRK1, VRK2, WAC, WAS, WASL, YES1, YWHAB, YWHAZ, ZACN, ZAP70
